Organism: Homo sapiens
Source: miEAA, miRPathDB GO Cellular component mature

microRNAs (12):
hsa-miR-3662, hsa-let-7b-5p, hsa-miR-7-2-3p, hsa-miR-155-5p, hsa-let-7a-2-3p, hsa-miR-204-5p, hsa-miR-29a-3p, hsa-miR-133a-5p, hsa-let-7g-3p, hsa-miR-7852-3p, hsa-miR-1-3p, hsa-miR-30a-5p

microRNA set: filopodium
